GO term: ammonia-lyase activity
Species: Caenorhabditis elegans
Database: Gene Ontology annotations
Description: Catalysis of the release of ammonia by the cleavage of a carbon-nitrogen bond or the reverse reaction with ammonia as a substrate.
Identifier: GO:0016841
Parent terms: is a carbon-nitrogen lyase activity
Child terms with annotated genes: L-serine ammonia-lyase activity (3); histidine ammonia-lyase activity (1); threonine deaminase activity (2); D-serine ammonia-lyase activity (2)
Aspect: molecular function
Evidence codes: IEA electronic annotation

Genes annotated directly (3):
- haly-1 (Histidine ammonia-lyase): enables, IEA
- srdh-1 (L-serine deaminase): enables, IEA
- Y51H7C.9 (Serine racemase): enables, IEA

Further genes annotated to more specific terms (1):
- serr-1 (Serine racemase)
